# Clozapine

Organism: Homo sapiens
Source: Harmonizome dataset CTD Gene-Chemical Interactions
Set type: chemical
Association: gene-chemical associations by manual literature curation
Measurement: association by literature curation

A benzodiazepine that is 5H-dibenzo[b,e][1,4]diazepine substituted by a chloro group at position 8 and a 4-methylpiperazin-1-yl group at position 11. It is a second generation antipsychotic used in the treatment of psychiatric disorders like schizophrenia. (Chemical Entities of Biological Interest Ontology, CHEBI_3766)

Genes (125):
- ABCB1 (ATP binding cassette subfamily B member 1)
- ABCB11 (ATP binding cassette subfamily B member 11)
- ABCG2 (ATP binding cassette subfamily G member 2 (JR blood group))
- ACOX1 (acyl-CoA oxidase 1)
- ADCY5 (adenylate cyclase 5)
- ADIPOQ (adiponectin, C1Q and collagen domain containing)
- ADRA1A (adrenoceptor alpha 1A)
- AGT (angiotensinogen)
- AKT1 (AKT serine/threonine kinase 1)
- APOA5 (apolipoprotein A5)
- APOD (apolipoprotein D)
- ATP5F1B (ATP synthase F1 subunit beta)
- ATP6V1B2 (ATPase H+ transporting V1 subunit B2)
- BAX (BCL2 associated X, apoptosis regulator)
- BCL2 (BCL2 apoptosis regulator)
- BDNF (brain derived neurotrophic factor)
- CAMK2A (calcium/calmodulin dependent protein kinase II alpha)
- CAMK4 (calcium/calmodulin dependent protein kinase IV)
- CAMKK1 (calcium/calmodulin dependent protein kinase kinase 1)
- CAMKK2 (calcium/calmodulin dependent protein kinase kinase 2)
- CASP3 (caspase 3)
- CASP7 (caspase 7)
- CAT (catalase)
- CCK (cholecystokinin)
- CEBPA (CCAAT enhancer binding protein alpha)
- CHRM1 (cholinergic receptor muscarinic 1)
- CLOCK (clock circadian regulator)
- COMT (catechol-O-methyltransferase)
- CPT2 (carnitine palmitoyltransferase 2)
- CREB1 (cAMP responsive element binding protein 1)
- CRP (C-reactive protein)
- CSF3 (colony stimulating factor 3)
- CTNNB1 (catenin beta 1)
- CYP1A1 (cytochrome P450 family 1 subfamily A member 1)
- CYP1A2 (cytochrome P450 family 1 subfamily A member 2)
- CYP2C19 (cytochrome P450 family 2 subfamily C member 19)
- CYP2C9 (cytochrome P450 family 2 subfamily C member 9)
- CYP2D6 (cytochrome P450 family 2 subfamily D member 6 (gene/pseudogene))
- CYP3A4 (cytochrome P450 family 3 subfamily A member 4)
- DDC (dopa decarboxylase)
- DISC1 (DISC1 scaffold protein)
- DRD1 (dopamine receptor D1)
- DRD2 (dopamine receptor D2)
- DRD3 (dopamine receptor D3)
- DRD4 (dopamine receptor D4)
- DTNBP1 (dystrobrevin binding protein 1)
- DVL3 (dishevelled segment polarity protein 3)
- EGR1 (early growth response 1)
- EGR2 (early growth response 2)
- EGR3 (early growth response 3)
- ELK1 (ETS transcription factor ELK1)
- FCGR3B (Fc gamma receptor IIIb)
- FOS (Fos proto-oncogene, AP-1 transcription factor subunit)
- FOSB (FosB proto-oncogene, AP-1 transcription factor subunit)
- GFAP (glial fibrillary acidic protein)
- GIP (gastric inhibitory polypeptide)
- GJA1 (gap junction protein alpha 1)
- GNB3 (G protein subunit beta 3)
- GSK3A (glycogen synthase kinase 3 alpha)
- GSK3B (glycogen synthase kinase 3 beta)
- GSTA1 (glutathione S-transferase alpha 1)
- GSTM1 (glutathione S-transferase mu 1)
- GSTP1 (glutathione S-transferase pi 1)
- HMGCR (3-hydroxy-3-methylglutaryl-CoA reductase)
- HRH1 (histamine receptor H1)
- HTR1A (5-hydroxytryptamine receptor 1A)
- HTR2A (5-hydroxytryptamine receptor 2A)
- HTR2C (5-hydroxytryptamine receptor 2C)
- HTR3A (5-hydroxytryptamine receptor 3A)
- HTR6 (5-hydroxytryptamine receptor 6)
- HTR7 (5-hydroxytryptamine receptor 7)
- IFNG (interferon gamma)
- IGF1 (insulin like growth factor 1)
- IL10 (interleukin 10)
- IL2RA (interleukin 2 receptor subunit alpha)
- IL5 (interleukin 5)
- INS (insulin)
- JAK2 (Janus kinase 2)
- KCNH2 (potassium voltage-gated channel subfamily H member 2)
- KMT2A (lysine methyltransferase 2A)
- LEP (leptin)
- LPL (lipoprotein lipase)
- MAPK1 (mitogen-activated protein kinase 1)
- MAPK3 (mitogen-activated protein kinase 3)
- MPO (myeloperoxidase)
- MTHFR (methylenetetrahydrofolate reductase)
- NFE2L2 (NFE2 like bZIP transcription factor 2)
- NFKB1 (nuclear factor kappa B subunit 1)
- NGFR (nerve growth factor receptor)
- NQO2 (N-ribosyldihydronicotinamide:quinone dehydrogenase 2)
- NR1I2 (nuclear receptor subfamily 1 group I member 2)
- NR3C1 (nuclear receptor subfamily 3 group C member 1)
- NRG1 (neuregulin 1)
- OXT (oxytocin/neurophysin I prepropeptide)
- PDE10A (phosphodiesterase 10A)
- PDE4A (phosphodiesterase 4A)
- PDE4B (phosphodiesterase 4B)
- PPARG (peroxisome proliferator activated receptor gamma)
- PPP1R1B (protein phosphatase 1 regulatory inhibitor subunit 1B)
- PPP3CA (protein phosphatase 3 catalytic subunit alpha)
- PRKACB (protein kinase cAMP-activated catalytic subunit beta)
- PRKAR2A (protein kinase cAMP-dependent type II regulatory subunit alpha)
- PRKAR2B (protein kinase cAMP-dependent type II regulatory subunit beta)
- PRKCB (protein kinase C beta)
- PRL (prolactin)
- PROC (protein C, inactivator of coagulation factors Va and VIIIa)
- RELA (RELA proto-oncogene, NF-kB subunit)
- RELN (reelin)
- RGS7 (regulator of G protein signaling 7)
- SERPINE2 (serpin family E member 2)
- SLC17A6 (solute carrier family 17 member 6)
- SLC17A7 (solute carrier family 17 member 7)
- SLC18A2 (solute carrier family 18 member A2)
- SLC1A2 (solute carrier family 1 member 2)
- SLC22A2 (solute carrier family 22 member 2)
- SLC6A4 (solute carrier family 6 member 4)
- SNAP25 (synaptosome associated protein 25)
- SOD1 (superoxide dismutase 1)
- SREBF1 (sterol regulatory element binding transcription factor 1)
- SREBF2 (sterol regulatory element binding transcription factor 2)
- SST (somatostatin)
- TH (tyrosine hydroxylase)
- TNF (tumor necrosis factor)
- TTR (transthyretin)
- UGT1A4 (UDP glucuronosyltransferase family 1 member A4)

Link: http://ctdbase.org/detail.go?type=chem&acc=D003024
